Organism: Homo sapiens
Source: Harmonizome dataset Klijn et al., Nat. Biotechnol., 2015 Cell Line Gene Expression Profiles
Set type: cell line
Association: gene-cell line associations by differential expression of gene across cell lines
Measurement: gene expression by RNA-seq

High expression (1080):
C9orf152, BTBD9, MIR639, WASH2P, SURF6, SLC52A2, SPATA13, RNF6, LRCH1, MPST, DNAJC3, EPHB2, TLCD2, TECR, MAP7, IFT88, LNX2, SPATA2, PAN3-AS1, TCF7, UNC5CL, BRI3BP, RPL7L1, S100A5, SLC7A1,
LCK, BICRAL, CC2D1A, CHST11, UBR2, MICU2, TAF8, MVB12B, EVPL, FBXL6, ALG11, PEX39, TRERF1, UBOX5, KBTBD7, AACS, HDAC4, PDK3, SLC16A13, COG3, TNK2, SREBF1, DHRS4L2, TM9SF2, SBF1,
ARHGAP26, CDC26, CCNI2, MROH8, H6PD, ASPRV1, MIR4641, MTFR2, YBX2, ITPKA, THSD1P1, TST, C11orf16, FOXP4, SLC1A5, NAXD, DHFR, PFKFB2, FGD5, SURF4, SORBS1, HSPA12A, TMEM53, LOC100131373, PEX7,
TBCC, GTF3C5, TTC39B, HSPA5, MRPL57, SCAMP2, OARD1, SHF, ABHD2, ALG5, DEDD2, HBS1L, LOC100288846, ACADS, SAYSD1, SLC45A3, TMEM14A, GALK2, ZNF69, C6orf132, SCD, LOC399900, AIFM3, TSC22D1, DLL4,
DGCR6, OIP5, PRICKLE4, VDAC1, BIVM-ERCC5, MCM3, ERCC5, NFKBIB, ERAP1, UBAC2, EPB41L4B, GUCA1B, LAD1, UTP14C, DNAJC15, CILK1, SDC1, MIR4695, MRPS10, ZNRF3, AKAP1, SERINC5, MYO1H, FASTKD5, LOC731605,
MPHOSPH8, CIAO3, MANSC1, SAP18, XPO4, ZDHHC20, CLYBL, DGKQ, PROSER1, MIR1281, RNF149, FNIP2, TLDC2, RBM26-AS1, SLC10A5, TFRC, KREMEN1, USPL1, SGK2, MYO15B, FBXO9, SLC46A3, SNORC, BYSL, MED20,
TRAF5, HNF1A, TBPL1, RN7SL2, FAM234A, RBCK1, CRYL1, TMEM214, REEP6, CATSPERQ, PCNA-AS1, MTIF3, PPIP5K1, TPTE2P5, GPALPP1, MXD1, FERMT1, TMEM62, PPCDC, GSDMA, AQP1, SEC16B, NCR3LG1, ARHGEF10L, WFS1,
RFK, CYP27A1, SPSB1, CDADC1, LOC113230, AGFG2, SLC31A1, ALDH8A1, MRPL50, SNORD89, MLXIP, PKM, MIR1292, GMDS, TOMM6, CAPN5, SACK1E, SLC12A7, GHDC, NIPAL2, MTRF1, UCK2, PSPC1, DHRS4L1, NOXO1,
RPL21, MSI2, DHFR2, PABIR3, PERP, MNMIP1, ATP2C2, GPX2, MIPEP, BRCA2, MRPS31, SNTB1, TNS4, PHF3, DTX2P1-UPK3BP1-PMS2P11, SORD, CD68, SLX4IP, TMEM253, SRD5A1, CBR4, PCYT2, LPCAT1, NFYA, PAN3,
SUGT1P3, ECH1, TUBGCP3, MYADML2, MIR632, FCGRT, GCOM1, SMG7-AS1, COASY, SSBP3, FRAT2, JMJD7, LOC730183, LRP4-AS1, ARL4C, ADGRF3, SIPA1L2, ACSF3, CLDN15, LMAN2, RNF157, TTLL12, RNF157-AS1, SLC25A25-AS1, EPHB3,
ADCK5, PMS2P9, MTMR11, NDUFAF1, KALRN, CLN5, MED4, LOC400099, SNRPA1, ALDH4A1, ERN2, GDPGP1, NEK3, SPON2, FNIP1, C9orf163, ZSCAN12P1, FRS3, RAB20, AHI1, BRME1, PTMA, SFT2D2, ATP11A, ADA,
RHBDL1, IBA57, MGME1, MIP, GOSR1, NOTCH1, VWA8, ENTPD5, ADAP1, DEPDC5, COG6, VIL1, MIR3614, SDCBP2, PANK3, AKNA, LOC100507412, HNRNPA1L2, UBR1, ALS2, CST3, FKBP1A-SDCBP2, CNOT11, LACC1, PROB1,
INTS6, ARHGAP27, MLXIPL, LRP4, MTMR6, PRR5, CDHR2, AKAP11, FMO5, MGST3, TRIB3, RABL2A, MIR3652, RB1, WASH3P, COX6A1, CCNO, SSNA1, FLJ38717, SPATA25, ADGRE5, FZD5, ESD, PTBP3, MCIDAS,
ADD3-AS1, H3-5, NCOR1, CTNNBIP1, PEDS1, CANX, SNORD125, ZNF703, DIS3, ADM2, MIR3653, SNRPB, ACACB, LOC100506499, CORIN, TSC22D1-AS1, ENO1-AS1, SPHK2, SLC35A2, PAQR8, MIS18A, LIMK2, ETFDH, HNRNPAB, ACTR5,
CDC42BPA, STK24, ITGA6, MKKS, LINC00673, MLEC, ZC3H4, TNFRSF1B, H1-0, KLHL3, TRIM65, MBNL2, RBAKDN, MIR570, ZNF710, TMEM161B-DT, GLO1, MGAT4A, STS, RN7SL1, TPT1, HKDC1, CANT1, NDRG2, REPS2,
TMPRSS5, SLTM, PDIA3P1, BCL2L15, SPNS2, MRPL23, OGFOD2, TMEM63A, PIGU, PCIF1, MIR3655, LOC732360, PAFAH2, CARMIL1, TOLLIP, TDG, ACADVL, PACSIN2, PRDM10-DT, HIP1R, PDIA3, TMEM51, SLC9A3, FHDC1, GPR157,
RAP2A, TRIM26, LOC100129534, MIR621, TOM1, ADGRG1, COQ8A, POMP, ABLIM1, SUCLA2, C2, SUPT20H, ENGASE, RAB15, MGST2, ZNF774, PARP4, SLC25A25, KLHL31, COX11, TMED6, LOC100288842, C2orf72, DQX1, COQ7,
LCMT2, KCNRG, MIR3620, STK32C, REPIN1, RFC3, FAM169A, RBBP5, EXOSC8, HGD, GSDMB, PEX14, AP5S1, ADCY4, SFXN5, LOC100508782, GLYCTK, TNK2-AS1, AGMAT, APOBEC2, NRSN2-AS1, BORCS5, ARGLU1, MIGA2, SLC39A5,
DLG4, UNC119B, STARD4, MIR423, MYB, NTPCR, LINC01134, HYOU1, CXXC5, NKD1, SAMD10, COMMD4, SIGIRR, NCBP1, PIBF1, ATP5IF1, PIK3C2B, QNG1, PDPK1, HDAC1, PKLR, NUP58, LRP5L, FAM43A, IMPA2,
POLR1D, MRPS12, ZFPM1, ANO9, DOLPP1, SLC35H1, AMACR, WDR31, NDFIP2, ASB13, STK39, ACAD9, ALG1L2, HSPA12B, KCNQ1, ANKEF1, ANKRD10, LOC100507395, LOC100287049, IRAG1, PPP6R1, LDHD, LOC100049716, MCF2L, HNRNPF,
PYCARD-AS1, LOC100288778, ZNF592, FAM53B, DAGLA, IDH1, SREBF2, OLMALINC, MPC2, NEURL2, DNAH12, MAVS, GINS1, SLC2A12, UCHL3, PGGT1B, CBX4, HSD17B4, MARK2, IL17D, MCAT, TRIM41, GRK2, NBR1, OBI1,
PPP1R12B, SLC25A15, CA9, SLC9A8, TNFSF4, SPPL3, DOLK, VGLL4, RAB6A, TAF15, BORA, RNF43, CYSTM1, AP3B1, CDC42EP4, TEP1, UFM1, CAMSAP3, JAKMIP3, TMPO-AS1, EHHADH, TLNRD1, PPP1R7, CD46, MRAP,
PCMTD2, LLGL2, LMTK2, MAP3K5, LINC03040, C1QTNF3-AMACR, GPD1, RCBTB1, LFNG, LGALS4, SLC11A1, HIRA, NKD2, TSGA13, FEM1C, MAP2K6, SLC7A8, PLCH1, IDI2-AS1, HACL2, CHAC1, SLC67A2, SMIM15, EEPD1, GLCE,
BDH1, ABCA12, SLC6A6, MRRF, USP49, ASAH2B, EFNB2, ZFYVE28, LGALS9, ARFIP1, ETFB, TRMT2B, CTBP2, ERP44, LGALSL, LAT, FAM110A, DENND1C, SMIM5, LOC100288152, SRA1, KCNK6, CATSPER2P1, RAB11FIP3, KRTCAP3,
SPRYD7, ZC3H13, MED18, ATE1, BIN1, ZFP91-CNTF, LURAP1L, DTNBP1, MALINC1, MPP1, SARS2, AGPAT2, ZSWIM5, AP5M1, SLC7A5, MTFP1, TBX6, GPT2, NUP210L, PMVK, HMGB1, NFE2, ACSL5, MIR3610, B4GALT5,
TNIK, TMEM51-AS1, SPATA24, HSP90B3P, MON1B, SDF2L1, CLN6, PIGO, RAB5IF, PEX11G, NBEAL2, UBN1, PLEKHA6, CEMP1, PDS5B, CPLANE2, CCND3, FCSK, N4BP2L2, YIPF2, DENND11, CCDC122, MFSD11, PDZK1, PGAP3,
SKA3, MTSS2, MARVELD2, IFNGR1, LPXN, MRPL38, TRIM2, TGFBR3, SEC61B, MGAT5, CHDH, DAB2IP, FAM81A, UQCRQ, LONRF3, CCDC47, SLC39A11, RAD17, DNAJC3-DT, RGS14, RPSAP9, MORN1, ARHGAP27P1, TRMO, SEC23B,
NHLRC3, CDC14B, PROS1, DDI2, ABCC11, P4HB, JMJD7-PLA2G4B, RBM47, TSSK6, CHMP4B, MID1IP1, TRAM2-AS1, RCC2, NUDT15, GPR180, SLC9B1, MUC20, MMAB, RFXAP, HDHD3, MLYCD, RASA1, DOP1B, ZBTB18, CAGE1,
PITX1, INAVA, PDIA4, DRC12, SRC, PMF1-BGLAP, TEN1, MACROH2A1, PYCARD, FUT2, COQ4, DTX2, FGFR4, FBXW9, AFG2B, MSRB1, HIGD2A, ELF1, VPS33A, GPER1, COMMD6, SLC35D2, GTF2IRD1, SMAGP, PCNA,
MIR3658, RCCD1, EFHD2, WASHC1, LINC01588, SIMC1, RTKN, H2BC11, NANP, TRIM13, SNRNP48, FAT1, ANKRD36BP1, KIAA2013, CTSB, LOC401068, DUSP22, MVK, SLC7A5P1, CENPS-CORT, TMEM250, ORMDL3, FAXDC2, LCLAT1, SLC45A4,
FBXL14, PCCA, RUNX1, SH3BP1, PCOTH, ZBTB7A, MRPL48, HERPUD1, FNDC3A, SMCO4, DND1, AKR7A3, BCLAF1, TOLLIP-DT, SLC33A1, RPLP0P2, PNPLA3, MIR3615, CEMIP, MIR3661, GTF2A1, DHRS7B, SMOX, SNORD55, EHHADH-AS1,
MTX1, NPB, LNP1, CASP6, RAD9B, KIF16B, PLS1, DBI, FAAH, ARPIN, KLHL25, MESD, RALGAPA2, ZNF706, LOC100507670, GMDS-DT, NOC4L, TGIF2-RAB5IF, CASZ1, MAEA, THEM6, ZNF440, SLC1A4, PRR13, TASP1,
VPS37B, IL17RE, LOC100653247, ARF1, SLC7A5P2, PARS2, GALM, ABHD13, NIPA2, TFCP2L1, TMT1A, SEPHS2, SLC67A1, DHRS4, TMCO1, MIR636, LY6G5C, TMED9, CPD, APOL6, SP2, STK38L, MYCL, MINDY1, SOX9,
TFEB, CENPB, SWSAP1, FBXL3, CHTF8, GGACT, CCDC157, KLF5, MIR641, KLHL36, PMF1, MIR1229, LIME1, SLC2A4, TMEM102, NEK8, HOOK2, SDHAP1, CLPB, TNFRSF10A, COX18, GPR35, LRBA, AXIN2, SDHAP2,
TRIM56, LRTM3, TCN2, RAB11B-AS1, HSD17B11, GZF1, FAAP24, LOC100132287, ZMYND8, TSR2, ACVR1B, ACE, SNX29, UQCRFS1, SUSD1, OSBPL2, CISD2, PEPD, SIRT7, KHNYN, MIR2110, DCTN1-AS1, ABCB9, NDUFS4, RPP25,
ANAPC11, KCTD3, RAB40C, SP6, SLC25A46, LOC284023, OTUB2, HDDC3, RNF114, ZBTB7B, ARFGEF2, TPCN2, ZNF219, MFHAS1, PCBP1-AS1, TPP2, GNRHR2, SLC7A7, SLC44A1, UXT-AS1, COA3, FAM120AOS, FANCF, TRAF7, OVGP1,
PRRC1, SLC12A2, MINK1, FUT8-AS1, RAB43, TACC2, CDK2AP2, WBP4, SNX12, LOC148709, PIGA, CCER2, LNX1, LOC100128979, TOR2A, TESMIN, CIB1, NEB, SUGT1, CLIP2, ENDOV, SHB, SOCS7, OGFRP1, AFMID,
ATP5MC1, CCDC97, PPP1R36, DENND1A, IFFO2, MCCC2, FHIP1B, PROM2, LOC642441, CGN, DOCK6, SCAMP1-AS1, SLC30A5, CPT1A, LOC100134368, ANKRA2, BMP4, LOC401127, TIMM10B, MED13, SCARB1, BROX, PRR15L, LRRC56, GFPT1,
ARHGEF7, TOB1, AGA, MIR3911, NDUFA2, AKT2, SLC3A2, STK4-DT, MTM1, TAF9, NAALADL1, PRH1, LOC643770, DVL2, PRKCA, NDUFS6, ACOT11, NUMB, QTGAL, LBR, AMDHD2, BCAN, IFT70A, TRPM7, GINS2,
SLC31A2, PSD4, ITGB4, TMCO4, DLEU1, LOC100506746, CYP3A5, SYS1-DBNDD2, LRRC28, SEMA4D, TMED2, ZNF232, NRL, AKR1C3, HNRNPA0, TBC1D14, SATB2, C1QTNF9B, ADCK1, SYNGR2, MLLT6, TMEM54, RHOBTB3, CSK, MIR1182,
LSS, LOC728743, EFNB1, TXN, SLC9A3-OT1, XPA, CTR9, PDXDC1, XPNPEP1, RAB11FIP4, GAK, MYH14, LMO7, GMPPA, SULT2B1, USP20, IDH2, GCHFR, APOM, PAK1, EEIG1, TMUB2, CDK5RAP1, EMP2, TIMM44,
CPAP, NR1H3, ZNF816-ZNF321P, SPOUT1, PPARA, CTNNA1, SERPINF2, MUC3A, CEP72, C1orf74, ADAM8, H2AC7, BIK, B3GNT5, DDX39A, SMDT1, LOC344967, ATP9B, CLN3, CPPED1, NDUFB4, ERMP1, STK11IP, ACBD7, ANXA9,
LRRC27, SPTBN1, MFAP1, CENPK, CTBP1-AS, MGAT3, ABCC6, ZNF792, BAIAP2L2, PSMF1, UBAC2-AS1, AKR7L, EEF1AKMT1, TACR2, SLC35A4, ZSWIM1, SH3BGRL2, WASH7P, PHETA1, GALNT4, LOC100506248, SRP9, TNFRSF10C, MYO5B, CUTALP,
D2HGDH, ALG14, NPHP4, NUDT12, FRK

Low expression (515):
CLCC1, FSD1L, SOAT1, RUFY2, SPIRE1, TPST1, ZNF839, HSP90AB1, PTOV1, HVCN1, ZNF639, ZNF75A, PHLPP2, RBSN, STX2, LAG3, CRLF1, DNTTIP2, DENND2C, BOLA3-DT, DNMT3B, RIPOR1, ZNF530, UBE2E2, GINM1,
CCDC148, ARHGEF17, PPP1R21, EEA1, TAB2, ZNF599, GDAP2, NCOA1, EBLN2, PARD6G, MAPK12, QKI, TMEM131L, NR4A3, CCM2, TIGD7, TTLL7, AGK, MAP7D3, RNF19A, MIOS, PTMS, MARK4, DEPP1, RNF215,
CD55, BLTP3B, RDX, ADCY3, DYNC1LI1, SENP6, CPLANE1, FRMD6-AS1, LOC100506844, HLTF, FLNA, TRPC1, TMEM158, GKAP1, LRRC42, KPNA4, SYNE1, USP45, FMNL2, TMEM88, TMEM43, PDCD7, SNAPC1, GARNL3, NTAN1,
PRKACB, CERS5, C9orf72, RBMS2, CFL2, DNAAF9, FEZ2, AGAP11, IFT25, RHOQ, BEX3, PHF10, NR3C1, WDR3, SH3GLB1, FBXO43, ARL2BP, SEMA4C, AGPAT4, INPP5F, RNF146, LOC100129781, ZC3H12C, MEAF6, TMEM64,
PDCD5, GEMIN5, TTL, GPNMB, SHISA5, CDC5L, ARMH4, BBS2, KCMF1, SNORA2C, FREY1, SLFN5, SMYD5, HOOK3, PLEKHH3, KIF5B, HMGN2P46, RILPL1, NT5M, CCT4, LDB3, GPSM1, KLHL5, NENF, RAB12,
COMMD7, ZNF12, TTC7B, ZC2HC1A, MRAS, KCTD6, TSPAN4, FAM228B, MMP11, CTDSP2, SOCS2, WNT4, LRFN1, ZNF567, NLGN2, HSF2, FAM171B, RAF1, PPP2R5D, PABPC4, TBC1D19, CSRP2, MARK3, LOC100652897, DYNC1H1,
NRBP1, LTV1, SNTA1, SERINC1, MOSMO, TMEM45A, PTPN13, LAMC1, FXR1, ICA1L, AGTPBP1, GABBR1, RETREG1, RAB18, USP33, SOS1, HLA-DOB, RGS10, PLSCR3, KLC2, DYNLT2B, PRCP, RESF1, PSMD6, FAM220A,
PWP1, OSBPL6, CCNY, SYNGR1, FADS3, CROT, NMT2, RTL8C, ARL8A, SGCE, PPP4R1, SSBP2, TWSG1, PACS1, MAPK11, PTPRS, PFN2, SAMD4A, IDS, ZYG11B, MON2, PKD2, ROCK1, RNF216P1, SSPOP,
USP14, ZNF594, CLTCL1, ZDHHC17, TAF11, APLN, C1QL1, DMTF1, WDR38, C6orf120, LOC389765, ZNF260, OLFM2, MACIR, SRPK2, RGS20, RNF216, AMOTL1, FADS1, ASAP1, NFKBIA, RRP36, PFKFB4, LTBP1, HSPA6,
DYNC2H1, CITED2, CHRM4, MTERF1, APLP1, ZNF525, ATG14, UBLCP1, SEPTIN7, SH2D3C, ZNF45, RNF8, TBL1X, RMND1, SSX2IP, ZNF529, GLIPR2, PKP4, CIBAR1, TXK, NUMBL, FBXO30, ABL2, IL11, FBXL2,
BRMS1L, PIK3CD, CTSF, DBN1, TCTN1, FBXO11, LINC00339, HMG20B, SEC22C, WDR47, LOC100505991, GSDME, FAM13A-AS1, ITIH4, ASAP3, HACE1, STK17A, TSPAN18, ZNF773, EIF2AK4, NME4, PLCL2, PNRC1, ZNF146, MYO5A,
NDST1, GNG4, NPHP3, TUBA1A, ZFAND5, PPP2CB, PPM1J, VDAC3, REEP1, ATG10, DNAJA1, MAP2, MGAT5B, CUL2, FHIP2A, INPP4A, MOB3B, TECPR2, NRGN, PHF1, PLEKHO1, P2RX5, RGS2, PKN2, UBE2W,
PRKRA, RASSF2, RABGGTB, FAM120C, TCP1, RP9, PRKAR1A, CAPRIN2, C1QL4, PEG10, GNG10, ATRIP, ATP2C1, SRM, DNAJB4, MIGA1, LCAT, FAM131B, CYP2U1, GDI1, EVI5, SSH1, XPO1, TTK, DAXX,
KAT2B, DLX1, NAB2, ENAH, HSP90AB3P, SLC16A1, FERMT2, GLIS2, ZNF772, JADE1, CSDE1, LOC646903, BTG3, HIP1, FOXH1, TBP, CNTNAP1, WDR46, PLCB4, IKBIP, PCDHGA6, ADSS1, SMAD4, PPP2R3A, SYNGR3,
PCDHGB2, AP5B1, PCDHGB1, ZBTB2, PPIEL, POLB, MDGA1, ASNSD1, HDAC5, DNAJC2, MIB1, MAP3K7, UTP20, PCDHGB3, NYAP1, CHST3, KTN1, EID1, L3HYPDH, SCYL1, PCDHGA1, PCDHGB4, AKT1, CPE, S1PR5,
HDAC2, PCDHGA5, LINC00852, ARHGAP10, PCDHGA4, PCDHGA11, ITGB1BP1, PCDHGA2, TNFRSF11A, DEGS1, LOC493754, SMARCAL1, PCDHGA7, ACTR10, SLC26A11, PCDHGA9, PHTF2, CD59, KCP, ZNF461, ZMYM4, MPP3, TOP2B, PCDHGA8, MARCHF2,
GAMT, MAP3K4, RECK, FAM161A, CERCAM, DNM1L, IFITM1, SUSD5, PCDHGA12, IP6K2, SOX12, ARHGAP24, ESYT1, SNORD59A, PCDHGA3, PPIL4, FADS2, MARCHF7, PCDHGB5, RRAGD, TLCD5, CASD1, BNIP2, SBDSP1, PMP22,
ZNF26, PLEKHM2, BTBD2, UBAP1L, ADGRB2, CD81, PCDHGA10, KBTBD2, XPO5, GRINA, PCDHGC4, PCDHGC3, DHX57, CSNK2A2, HERC5, CHFR, COPRS, BCAS4, PCBP2, SERHL2, MSANTD2, KLHL7, PCDHGC5, MTA1, NOCT,
DPH3, SPATA1, DRAM1, TBK1, SLC15A3, SIPA1, FNBP1, NKIRAS1, EGLN1, NAMPT, LOC654841, ZNF25, IGSF8, MORN4, GREB1L, KLHL10, MYBL1, ZC3H14, AGFG1, ZSCAN26, CD37, THOC1, PPM1K, G2E3, KLHL13,
EIF5, AKAP19, RTCA, LOXL4, PTGS1, UBP1, ZNF226, USP15, TCEA2, PRKAR2B, EIF5B, LOC100506804, ZNF83, TM2D2, TMEM231, CFAP96, MINDY3, ACTB, FRMD6, MSN, B4GALNT1, PKD1L2, SGTB, SPAG17, SYT12,
ESAM, NOPCHAP1, STON1, WHRN, PHIP, CSNK1E, ZFTA, FAM13A, SLC16A1-AS1, WIPI2, RWDD3, MATK, DYNLL1, ZNF420, LOC100268168

Gene list: COLO 205
